oviduct development
Canis lupus familiaris, Gene Ontology annotations

The reproductive developmental process whose specific outcome is the progression of an oviduct over time, from its formation to the mature structure. An oviduct is a tube through which an ova passes from the ovary to the uterus, or from the ovary to the outside of the organism.

Identifier: GO:0060066
Parent terms: is a tube development; is a reproductive structure development; is a animal gross anatomical part developmental process
Child terms with annotated genes: oviduct epithelium development (1)
Aspect: biological process
Evidence codes: IEA electronic annotation

Genes annotated directly (1):
- LHX1 (LIM homeobox 1): involved in, IEA
